GO term: galactose metabolic process
Species: Xenopus tropicalis
Database: Gene Ontology annotations
Description: The chemical reactions and pathways involving galactose, the aldohexose galacto-hexose. D-galactose is widely distributed in combined form in plants, animals and microorganisms as a constituent of oligo- and polysaccharides; it also occurs in galactolipids and as its glucoside in lactose and melibiose.
Identifier: GO:0006012
Synonyms: galactose metabolism
Parent terms: is a hexose metabolic process
Child terms with annotated genes: galactose catabolic process (6)
Aspect: biological process
Evidence codes: IBA biological aspect of ancestor; IEA electronic annotation

Genes annotated directly (5):
- gale (UDP-galactose-4-epimerase): acts upstream of or within, IEA
- galk1 (galactokinase 1): acts upstream of or within, IEA | involved in, IBA
- galk2 (galactokinase 2): acts upstream of or within, IEA | involved in, IBA
- galm (galactose mutarotase (aldose 1-epimerase)): acts upstream of or within, IEA
- galt (galactose-1-phosphate uridylyltransferase): acts upstream of or within, IEA

Further genes annotated to more specific terms (3):
glb1l2, glb1l, glb1
